Organism: Homo sapiens
Source: miEAA, miRBase Seed family mature

microRNAs (1):
hsa-miR-1193

microRNA set: GGAUGGU
